Paraganglioma
Homo sapiens, Harmonizome dataset DisGeNET Gene-Disease Associations

Xref MGI. (Human Disease Ontology, DOID_0050773)

Link: https://www.disgenet.org/browser/0/1/0/C0030421
Set type: disease
Association: gene-disease associations curated from genetic association studies
Measurement: genetic association by data aggregation from genome-wide association and other genetic association studies

Genes (154):
PPP2R1B, PDP1, MIB1, SLC18A2, TWIST1, PTGS2, ISCU, PHOX2B, SMAD4, SDHAF3, STMN1, CALM2, PDGFRB, NME1, NNMT, RASSF1, CD274, VEGFA, SARDH, PSMD9, EPAS1, CDKN1B, ENO2, GNA12, CALCA,
PDE11A, MERTK, MPZL2, GSK3B, COL11A2, FLT1, SDHB, DNMT3A, MYO5B, CCND1, MYC, KMT2D, CALM1, VCAM1, JAG2, TICAM2, SDHAF2, INSM1, PCNA, BCL2, PPY, CNTN4, TET1, CALM3, IDH2,
CD44, IGH, PDGFRA, KRIT1, S100A1, CHGB, MAML3, C11orf65, ZNRD2, PRDM2, HRAS, KIT, PDE8B, NES, RET, BMS1, HIF1A, NLGN4X, PARP1, SLC67A1, MDH2, MAX, MITF, TMED7, CRYGD,
TRAP1, POMC, PGR, SYP, SSTR2, CAMKMT, SST, SMUG1, FGFR1, TYMP, SORD, SDHC, S100B, PTEN, ACACA, RBP1, SDHD, FOLH1, PPARA, GUSB, NRTN, CMAS, BAP1, DLST, FGFR3,
FGF21, PROM1, EGLN2, AGRP, GATA3, FH, AIP, ATM, BRAF, CHGA, EGLN1, SLC25A11, CSF2RA, GDNF, TMED7-TICAM2, MKI67, NF1, DBH, RASSF5, ATRX, TP53, DAXX, IDH1, GPR68, SNAI1,
RPS6KB1, SLC26A4, IFI27, SDS, CXCR4, MUC1, CDKN2A, MGMT, CX3CL1, DCTN6, ENPEP, SCO2, CDKN1C, PNMT, CDC73, VHL, EDNRA, ARTN, MTA1, ENG, KRAS, TH, GRN, TTR, ERBB2,
MEN1, TMEM127, SLC6A2, SDHA
